Descending aortic dissection
Homo sapiens, Human Phenotype Ontology gene annotations

A separation of the layers within the wall of the descending aorta. Tears in the intimal layer result in the propagation of dissection (proximally or distally) secondary to blood entering the intima-media space.

Identifier: HP:0012499
Synonyms: Type B aortic dissection
Parent terms: is a Aortic dissection

Genes with this phenotype in their diseases (22):
- ACTA2 (actin alpha 2, smooth muscle): aortic aneurysm, familial thoracic 6 (OMIM:611788, 13/92); Familial thoracic aortic aneurysm and aortic dissection (ORPHA:91387, frequent)
- COL3A1 (collagen type III alpha 1 chain): autosomal dominant Ehlers-Danlos syndrome, vascular type (OMIM:130050, 1/3)
- EFEMP2 (EGF-like fibulin extracellular matrix protein 2): Familial thoracic aortic aneurysm and aortic dissection (ORPHA:91387, frequent)
- ELN (elastin): Familial thoracic aortic aneurysm and aortic dissection (ORPHA:91387, frequent)
- EMILIN1 (elastin microfibril interfacer 1): neuronopathy, distal hereditary motor, autosomal dominant 10 (OMIM:620080, 1/3)
- FBN1 (fibrillin 1): Familial thoracic aortic aneurysm and aortic dissection (ORPHA:91387, frequent)
- FOXE3 (forkhead box E3): aortic aneurysm, familial thoracic 11, susceptibility to (OMIM:617349, 1/10); Familial thoracic aortic aneurysm and aortic dissection (ORPHA:91387, frequent)
- HEY2 (hes related family bHLH transcription factor with YRPW motif 2): Familial thoracic aortic aneurysm and aortic dissection (ORPHA:91387, frequent)
- LOX (lysyl oxidase): Familial thoracic aortic aneurysm and aortic dissection (ORPHA:91387, frequent)
- MAT2A (methionine adenosyltransferase 2A): Familial thoracic aortic aneurysm and aortic dissection (ORPHA:91387, frequent)
- MFAP5 (microfibril associated protein 5): Familial thoracic aortic aneurysm and aortic dissection (ORPHA:91387, frequent)
- MYH11 (myosin heavy chain 11): aortic aneurysm, familial thoracic 4 (OMIM:132900, 2/16); Familial aortic dissection (ORPHA:229, frequent); Familial thoracic aortic aneurysm and aortic dissection (ORPHA:91387, frequent)
- MYLK (myosin light chain kinase): Familial thoracic aortic aneurysm and aortic dissection (ORPHA:91387, frequent); aortic aneurysm, familial thoracic 7 (OMIM:613780, 2/17)
- PRKG1 (protein kinase cGMP-dependent 1): aortic aneurysm, familial thoracic 8 (OMIM:615436, 6/31); Familial thoracic aortic aneurysm and aortic dissection (ORPHA:91387, frequent)
- SMAD2 (SMAD family member 2): Familial thoracic aortic aneurysm and aortic dissection (ORPHA:91387, frequent)
- SMAD3 (SMAD family member 3): aneurysm-osteoarthritis syndrome (OMIM:613795, 1/42); Familial thoracic aortic aneurysm and aortic dissection (ORPHA:91387, frequent)
- SMAD4 (SMAD family member 4): Familial thoracic aortic aneurysm and aortic dissection (ORPHA:91387, frequent)
- TGFB2 (transforming growth factor beta 2): Familial thoracic aortic aneurysm and aortic dissection (ORPHA:91387, frequent)
- TGFB3 (transforming growth factor beta 3): Familial thoracic aortic aneurysm and aortic dissection (ORPHA:91387, frequent)
- TGFBR1 (transforming growth factor beta receptor 1): Familial thoracic aortic aneurysm and aortic dissection (ORPHA:91387, frequent)
- TGFBR2 (transforming growth factor beta receptor 2): Loeys-Dietz syndrome 2 (OMIM:610168, 3/40); Familial thoracic aortic aneurysm and aortic dissection (ORPHA:91387, frequent)
- THSD4 (thrombospondin type 1 domain containing 4): Familial thoracic aortic aneurysm and aortic dissection (ORPHA:91387, frequent)
